Organism: Homo sapiens
Source: miEAA, GO Annotations indirect mature

microRNAs (71):
- hsa-let-7b-5p
- hsa-let-7e-5p
- hsa-miR-106b-3p
- hsa-miR-1228-5p
- hsa-miR-1285-3p
- hsa-miR-1295a
- hsa-miR-132-3p
- hsa-miR-155-5p
- hsa-miR-15a-3p
- hsa-miR-212-3p
- hsa-miR-216b-3p
- hsa-miR-299-3p
- hsa-miR-301a-5p
- hsa-miR-301b-5p
- hsa-miR-3148
- hsa-miR-3187-5p
- hsa-miR-3190-3p
- hsa-miR-329-3p
- hsa-miR-335-5p
- hsa-miR-340-5p
- hsa-miR-345-5p
- hsa-miR-34a-5p
- hsa-miR-3609
- hsa-miR-362-3p
- hsa-miR-378g
- hsa-miR-3941
- hsa-miR-4293
- hsa-miR-4305
- hsa-miR-4314
- hsa-miR-4433a-3p
- hsa-miR-4434
- hsa-miR-4486
- hsa-miR-4491
- hsa-miR-4516
- hsa-miR-4531
- hsa-miR-4657
- hsa-miR-4717-5p
- hsa-miR-4755-3p
- hsa-miR-4768-3p
- hsa-miR-4777-5p
- hsa-miR-4786-5p
- hsa-miR-4802-3p
- hsa-miR-5189-5p
- hsa-miR-518d-5p
- hsa-miR-518e-5p
- hsa-miR-518f-5p
- hsa-miR-519a-5p
- hsa-miR-519b-5p
- hsa-miR-519c-5p
- hsa-miR-520c-5p
- hsa-miR-522-5p
- hsa-miR-523-5p
- hsa-miR-526a-5p
- hsa-miR-548ah-5p
- hsa-miR-548az-5p
- hsa-miR-548t-5p
- hsa-miR-5579-5p
- hsa-miR-5692a
- hsa-miR-5703
- hsa-miR-5704
- hsa-miR-576-3p
- hsa-miR-603
- hsa-miR-612
- hsa-miR-6124
- hsa-miR-6771-3p
- hsa-miR-6833-5p
- hsa-miR-6849-3p
- hsa-miR-6860
- hsa-miR-760
- hsa-miR-8062
- hsa-miR-8485

microRNA set: protein localization to cell leading edge (GO:1902463)
